GO term: positive regulation of mitochondrial fission
Species: Canis lupus familiaris
Database: Gene Ontology annotations
Description: Any process that increases the rate, frequency or extent of mitochondrial fission. Mitochondrial fission is the division of a mitochondrion within a cell to form two or more separate mitochondrial compartments.
Identifier: GO:0090141
Synonyms: positive regulation of mitochondrial division
Parent terms: is a positive regulation of organelle organization; is a positive regulation of developmental process; is a regulation of mitochondrial fission
Regulates: positively regulates mitochondrial fission
Aspect: biological process
Evidence codes: IBA biological aspect of ancestor; IEA electronic annotation

Genes annotated directly (3):
- MIEF1 (mitochondrial elongation factor 1): involved in, IBA; IEA
- MUL1 (mitochondrial E3 ubiquitin protein ligase 1): involved in, IBA
- PINK1 (PTEN induced kinase 1): involved in, IBA; IEA

Genes annotated directly: involved in, IEA (10):
MCU, VPS35, SPIRE1, RALBP1, C3orf33, PGAM5, RALA, MARCHF5, MFF, BNIP3
